Organism: Xenopus tropicalis
Source: Gene Ontology annotations
Aspect: biological process
Evidence codes: IBA biological aspect of ancestor

Genes annotated directly (1):
- nod1 (nucleotide binding oligomerization domain containing 1): involved in, IBA

Further genes annotated to more specific terms (39):
- alpk1 (alpha kinase 1)
- dhx58 (DEXH-box helicase 58)
- ecsit (ECSIT signalling integrator)
- ifih1 (interferon induced, with helicase C domain 1)
- LOC100485358 (toll-like receptor 2)
- LOC100485927 (toll-like receptor 2 type-2)
- LOC100487973 (toll-like receptor 2)
- LOC100491693 (uncharacterized LOC100491693)
- LOC100495326
- LOC100495962 (toll-like receptor 8)
- LOC100498493
- LOC101733659
- LOC116409470
- lrrc19 (leucine rich repeat containing 19)
- mavs (mitochondrial antiviral signaling protein)
- myd88 (myeloid differentiation primary response 88)
- rigi (RNA sensor RIG-I)
- ripk2 (receptor interacting serine/threonine kinase 2)
- ticam1 (TIR domain-containing adapter molecule 1)
- tifa (TRAF-interacting protein with forkhead-associated domain)
- tirap (toll-interleukin 1 receptor (TIR) domain containing adaptor protein)
- tlr1 (toll-like receptor 1)
- tlr13 (toll-like receptor 13)
- tlr14.2 (toll-like receptor14 isotype 2)
- tlr14.3 (toll-like receptor14 isotype 3)
- tlr2 (toll like receptor 2)
- tlr21 (toll-like receptor 21)
- tlr22 (toll-like receptor 22)
- tlr5 (toll like receptor 5)
- tlr6 (toll like receptor 6)
- tlr7 (toll like receptor 7)
- tlr8 (toll like receptor 8)
- tlr9 (toll like receptor 9)
- tnip2 (TNFAIP3 interacting protein 2)
- traf3 (TNF receptor associated factor 3)
- traf3ip3 (TRAF3 interacting protein 3)
- unc93b1 (unc-93 homolog B1, TLR signaling regulator)
- XB5889249 (provisional ortholog of toll like receptor 1)
- xiap (X-linked inhibitor of apoptosis)

GO term: pattern recognition receptor signaling pathway
The series of molecular signals initiated by a ligand binding to a pattern recognition receptor (PRR), and ending with the regulation of a downstream cellular process, e.g. transcription. PRRs bind pathogen-associated molecular pattern (PAMPs), structures conserved among microbial species, or damage-associated molecular pattern (DAMPs), endogenous molecules released from damaged cells.
Identifier: GO:0002221
Synonyms: pathogen receptor signaling pathway; pathogen receptor signalling pathway; PRR signaling pathway
Parent terms: is a innate immune response-activating signaling pathway
Child terms with annotated genes: toll-like receptor signaling pathway (25); cell surface pattern recognition receptor signaling pathway (7); cytoplasmic pattern recognition receptor signaling pathway (12)
